# nek9

Organism: Homo sapiens
Source: Harmonizome dataset GeneRIF Biological Term Annotations
Set type: biological term
Association: gene-biological term associations from literature-supported statements describing functions of genes
Measurement: association by literature curation

NIMA-related kinase 9.  (NCBI Entrez Gene Database, 91754)

Genes (8):
DYNLL1, KIF11, NEDD1, NEK6, NEK7, NEK9, PLK1, TUBG1
